Organism: Caenorhabditis elegans
Source: Alliance of Genome Resources disease annotations
Evidence codes: IEA electronic annotation

Associated genes (1):
- F53G2.12 (Complex 1 LYR protein domain-containing protein;Complex1_LYR_dom domain-containing protein): implicated via orthology, IEA based on LYRM4 (Hsa)

Disease: combined oxidative phosphorylation deficiency 19
A combined oxidative phosphorylation deficiency that has material basis in homozygous or compound heterozygous mutation in the LYRM4 gene on chromosome 6p25.1.
Identifier: DOID:0111476
Synonyms: COXPD19; LYRM4-related condition; severe neonatal lactic acidosis due to NFS1-ISD11 complex deficiency
Parent terms: is a autosomal recessive disease; is a combined oxidative phosphorylation deficiency
